# Progenitor cells, Heart

Organism: Mus musculus
Source: singleCellBase
Tissue: Heart

Markers, PMID 33176168 (2):
Gata6, Kdr

Markers, PMID 30127033 (1):
Kit

Markers, PMID 30127033 (1):
Tw2

Markers, PMID 30127033 (1):
- Kit (Kit proto-oncogene receptor tyrosine kinase)

Markers, PMID 31341279 (6):
Fgf8, Foxf1, Isl1, Osr1, Rgs5, Tbx1

Markers, PMID 31341279 (9):
- Smyd1 (SET and MYND domain containing 1)
- Irx3 (Iroquois related homeobox 3)
- Rgs5 (regulator of G-protein signaling 5)
- Mef2c (myocyte enhancer factor 2C)
- Hand2 (heart and neural crest derivatives expressed 2)
- Fgf8 (fibroblast growth factor 8)
- Isl1 (ISL1 transcription factor, LIM/homeodomain)
- Irx5 (Iroquois homeobox 5)
- Armh4 (armadillo-like helical domain containing 4)

Markers, PMID 31341279 (6):
Ebf1, Ebf2, Lhx2, Six1, Tbx1, Tlx1

Markers, PMID 31341279 (6):
- Aldh1a2 (aldehyde dehydrogenase family 1, subfamily A2)
- Foxf1 (forkhead box F1)
- Gata4 (GATA binding protein 4)
- Osr1 (odd-skipped related transcription factor 1)
- Tbx5 (T-box 5)
- Wnt2 (WNT family member 2)

Subtypes: Cardiovascular progenitors; Common myeloid progenitors; Interstitial myogenic progenitor; Multipotent progenitors (mpps); Anterior second heart field; Branchiomeric Muscle Progenitors; Posterior second heart field
Papers: Capturing Cardiogenesis in Gastruloids | Identification of a multipotent Twist2-expressing cell population in the adult heart | Single-cell analysis of cardiogenesis reveals basis for organ level developmental defects
